Organism: Xenopus laevis
Source: Gene Ontology annotations
Aspect: biological process
Evidence codes: IEA electronic annotation

Genes annotated directly (1):
- pparg.L (peroxisome proliferator activated receptor gamma L homeolog): acts upstream of or within, IEA

Further genes annotated to more specific terms (4):
- abca12.S (ATP binding cassette subfamily A member 12 S homeolog)
- abca5.L (ATP binding cassette subfamily A member 5 L homeolog)
- crhr1.2.S (corticotropin releasing hormone receptor 1, gene 2 S homeolog)
- lamtor1.S (late endosomal/lysosomal adaptor, MAPK and MTOR activator 1 S homeolog)

GO term: regulation of lipid localization
Any process that modulates the frequency, rate or extent of lipid localization.
Identifier: GO:1905952
Synonyms: regulation of lipid localisation
Parent terms: is a regulation of localization
Regulates: regulates lipid localization
Child terms with annotated genes: regulation of lipid transport (4); positive regulation of lipid localization (1)
